Relations of Homo sapiens WDTC1 in MSigDB transcription factor motif sets, through Pathway Commons

WDTC1 has its expression controlled by FOXF2; GATA1; GTF2A1; GTF2A2; GTF3A; KAT2B; KLF12; MTF1; MYOD1; MYOG; NF1; NRF1; REPIN1; SP1; SPZ1; TCF3; TFAP4; ZNF384.